Primary somatosensory area, unassigned, layer 6a
Mus musculus (genes given as human orthologs), Harmonizome dataset Allen Brain Atlas Adult Mouse Brain Tissue Gene Expression Profiles

Set type: tissue
Association: gene-tissue associations by differential expression of gene across tissues
Measurement: gene expression by in situ hybridization

High expression (384):
GBP5, AMDHD1, OR56A3, OR7A17, THY1, POF1B, PIP4K2A, TERB1, NPHS1, CHST9, UBE2E1, KRT34, LRRN4, SMAP1, COMMD2, SNAP25, CYP2C9, AOPEP, CASK, TTC8, RBM41, ZNF226, SERPINB7, ATP2B2, NT5C,
NANOS2, BRSK2, HS3ST2, VMP1, NDFIP2, ISG20L2, MAN1C1, PJA2, ARL8B, GKN1, TFEC, SLC24A2, MLLT3, LDLRAD4, NALCN, KLHL20, DOCK3, ZC3H10, SCN1B, SPPL2C, CEP20, LPCAT4, ALAS2, ZNF416, SLC19A3,
TMEM14A, LY6E, PRADC1, ST6GALNAC6, PSMB10, RAD52, PCNX2, GBP3, PPME1, PRKAG1, SGTB, YEATS4, PRKAR1B, GFRA2, SLC2A6, FGFR1OP2, CXXC5, KCNH7, RAPGEF1, CACNB4, EPHB6, NNMT, C1orf56, PNLIPRP2, TATDN3,
PCLO, LIN7B, PPID, MRPL38, MELK, ADD1, TTC9B, ABCD2, IRF5, ARHGAP25, CYBA, LMBRD2, RFTN2, TMEFF1, HES1, GAPDH, GABRG2, RNF24, SNAP23, SNRPN, EID2, NDUFAF4, PRICKLE1, DUSP3, CDK8,
RNF8, MLF2, ORC1, NAPA, VPS8, SCFD2, ACAP3, AMBP, MYL4, TSGA13, TAMM41, TMEM258, DHX16, MMP17, FYRD1, DTWD1, ITGB3, QTMAN, GPATCH1, SATB2, CYFIP2, TTC7A, TSPAN5, CCNE1, CD36,
PDPK1, LIMCH1, GIT1, H1-6, MSRB1, TPX2, CYRIB, ARAP2, LRRC72, PPM1L, NCBP2, MYO18A, PIP5K1C, ROCK2, DKK2, OSTN, PDAP1, RLN3, LASP1, CHMP7, TMEM88, GASK1B, BNIP3, ZNF382, PPP1R35,
LOC100129924, KLK9, CSNK1A1, CIBAR1, ADGRL1, PIR, DPY19L1, LRRC57, TMEM42, POP5, CDK1, PCDHB11, DSTYK, IER5, DPY30, MTPN, THNSL1, USF3, PAK5, KCNT2, TRIM35, UTP25, CBX6, H2BC7, C2orf69,
NDST1, SEL1L, DPPA5, USP31, IL11RA, CCIN, ROCK1, BPNT1, ATXN3, PPP2R1B, POLR2G, NTM, TXNDC2, SDHB, GINS1, RTN3, MICU1, MOB3C, NPTX1, COMMD4, SLC35E4, VSTM2B, FHOD3, SGMS2, ANKRD17,
CDIPT, LY6G5C, RMND1, MED14, MAP2K4, SMYD3, VCPIP1, CIMAP1A, KLF10, PTK2, STIM2, IGSF6, ARHGAP45, TRMT61A, SHISA4, RB1, PLCL2, IQGAP2, DGKZ, MRPL48, TMEM213, CCL21, TRPM1, CCL13, ITPA,
DUT, TIMM13, STRBP, GDF1, SCYL3, SYNE4, NSUN7, IKZF3, CLEC4G, DEPDC1B, ARC, SPIRE1, SLC25A13, PDCD10, JDP2, HACE1, IL17RA, PSME4, RAB12, RTN4RL2, KCNMB3, MYRIP, KIF20A, CCNG1, ADAD1,
KLK5, TP53INP2, ADCY2, NPEPL1, DDX20, PRKCB, ATF6, FBXL3, HOGA1, TNFRSF18, SPATA31F1, TBC1D24, GNPTAB, FBXO42, CDH10, OR6K2, PPFIA3, FAM131B, PDE4A, CFAP91, SLC35F3, ABCB6, TOGARAM2, INTS15, RTF2,
NINJ2, TUBGCP6, AGBL4, WDR4, LNX1, MMADHC, MAST3, CCR9, ATG4C, SULF2, CGGBP1, PTPN7, AP4S1, EID1, ASAP1, KIAA0319, ATG16L1, PON3, FMR1, KIF3B, GRIPAP1, KCNK2, NME6, MIB1, EPHX4,
PAF1, KHDRBS3, C11orf68, PPP1CA, CDK6, TTLL11, TCF23, EPOP, EMC4, MANEA, BTBD10, KLK10, PEX7, SLX4, IPO7, MTERF2, EI24, SUSD3, C14orf39, TBR1, DIRAS2, CYB5R4, CHN1, TNFRSF11A, CYP17A1,
KLF9, GPR21, CAMK1G, TMEM178A, NETO2, USP44, EMC7, ANKRD53, SPIB, CCDC166, MROH9, GK, KRT80, CWH43, SRM, PPP6R1, PLEKHA2, GNL1, OXR1, BLNK, SLC39A10, CACNB1, RPAP3, SORCS1, SLC41A2,
SLITRK5, SLC33A2, FBXO48, BLOC1S1, NUDT3, CSTF1, TWIST1, WBP11, NRN1L, CLDN14, ATP6V0C, ST8SIA5, PTPN20, TM9SF3, ZRANB3, BRMS1, UNC50, BIRC7, RALY, ZDHHC2, IDH3A, INF2, RUNX2, GPR162, TFEB,
DPM1, UXS1, CRISP2, PPP1R3G, EBAG9, VPS72, AGK, FOXI2, YPEL3

Low expression (475):
PELI2, GPX7, DNAJB13, GJA1, TEX11, SNX4, HOXB13, LCN9, IQCF1, CCRL2, SERPING1, METTL21A, SPARC, C2, CHPT1, SLC26A5, CLRN3, HEATR6, AQP4, ACTN2, MAPK3, PELO, RAB39A, CLU, ODF1,
TMEM176A, CES5A, CREB3L1, CASS4, DOCK11, SYTL3, ADHFE1, BEX3, SPACA1, MLC1, MBOAT1, TEX47, BTG1, SLC44A4, DECR1, TEX35, P2RY10, SMAD6, AMACR, RPTN, N4BP2, ZSWIM2, IL27RA, ZNF627, PLA1A,
PALB2, IFI35, MSX1, PRPF38B, ATP1A2, BCAR1, JUNB, MFNG, VEGFD, MOGAT1, FGD6, MAP3K20, RPUSD4, GPR37L1, SPINT2, LILRB3, TEX36, CYP3A7, APPL2, NDNF, SLC9B1, MAGED2, CYP2E1, CRYGD, TENT4B,
VAT1L, IZUMO3, NOTCH2, CALHM4, ATP11A, ZBTB41, IL4, CCDC106, LYZ, DNAJC5G, CTLA4, GATA2, SDC4, OR1J1, PTS, TIMP3, SLC1A7, CRLF2, DPPA4, CCNE2, SMOC1, UFSP1, MGP, ELOF1, ZNF559-ZNF177,
TAPBP, PRSS58, LMO2, GLUL, BPIFA1, ZNF608, PLXNB2, FHL1, IRF7, POLK, PRUNE2, TFPI, SCGB3A1, LY75, CAMK2D, GFAP, IZUMO1R, IFT172, MAP3K4, HIBCH, UMOD, IKZF1, APOC4, CD93, RNF213,
SERP1, NR4A2, CALB2, VWA1, SHC1, GJB5, ALDH9A1, KRT31, AMIGO2, LRRD1, SULT1C3, CD48, EXOSC1, TBX22, PPIH, RSU1, NT5E, PPIE, C16orf54, SLFNL1, TFCP2, TST, UBE2T, ANKRD6, NPR1,
ITGB5, AK8, TMPRSS12, CLHC1, GLIPR2, PTPN13, NFKBID, ZNF263, GRAP2, DDX17, PLEK2, ARL10, PLXDC2, PLA2G2D, SLC5A2, SCARB1, PLA2G1B, AHCYL2, TNFRSF13C, APOBEC3B, VPREB3, CYP1B1, GRB10, ECE2, HORMAD1,
SGMS1, RIMKLB, BCAN, PDGFD, TSC22D1, GNAT1, PNMA8B, IL17RB, ANO6, SNTB1, YTHDF2, PLCD1, LCMT2, GBP6, PEG10, CSRP2, AAR2, SELL, NFIL3, VWA5A, ZBTB20, TMEM253, ATP11C, PLA2G7, CLDN4,
ELMOD2, PRSS42P, CTRC, APP, NEK5, PSMB11, ATP6V1C1, SFPQ, SPEM2, KNL1, HAP1, NPBWR1, EBF3, GABARAP, INSL5, PCDHB1, BAIAP3, SLC51A, PLSCR1, GSAP, TNIP3, PRRX2, DOK7, MMP15, CRABP2,
GHR, APOE, ATP1B2, CDC7, KDF1, ENO4, TXNIP, MYL9, APOOL, RNASET2, EEF1AKMT2, TAOK2, MTM1, PROKR2, UTS2B, TRAF5, ZNF521, MRC1, UPK1B, MLANA, SMO, MASP2, DPYD, EPCIP, ATF3,
AXL, UAP1L1, D2HGDH, SLC18A2, CLCC1, ATG9B, HPCAL1, JARID2, INAVA, SLC16A9, ANXA1, ECEL1, FBXL4, STAT1, SHD, GABRP, ZBTB7B, CYP20A1, UNG, SNX27, TICRR, TMEM181, VIM, EMC9, SERPINH1,
GNA13, CLEC14A, HAL, NMU, FOLR2, FN1, KCTD15, STAT3, CEP41, ISL1, HLA-DQA1, NOC3L, SLC5A11, WDR6, ISG15, DMTF1, STX18, ANXA2, GKAP1, HMGCS2, SLC25A30, MFSD6L, RIPOR3, KCP, BLOC1S6,
DNASE1, LGALS9B, FAM89B, ENOX2, WFDC8, CHMP2A, ASB6, CST3, GPSM1, HAND1, TNS2, COA4, MGMT, TULP4, DNAJC11, CYSRT1, UBL4B, KCND3, VIL1, IL17RC, STYXL1, ACTR5, COL9A1, C1orf52, NOX4,
C1QL2, TBX21, DAAM2, CGNL1, SELENOV, CCT6B, EDN3, TGIF2, RERE, CAV1, ZNF598, NRP2, GPAT4, PLA2R1, OR51B6, HDC, MYLK, NGB, TJP3, UBALD1, IL22RA1, RPS15A, OGFOD3, OCA2, TSTD1,
NAGA, PADI4, SLC2A5, EPAS1, PPP2R2B, DLX2, SLC35A3, DSCC1, LMOD2, DPYSL3, REC8, IL10RA, EGFLAM, TSHZ1, CETN1, TSPAN8, HOPX, QKI, TMEM106C, ZKSCAN5, IRAG1, LPAR6, ARMCX3, C1orf198, KLF2,
MFSD2A, NDRG2, DPYSL5, BBS2, RXRB, METTL26, LYPLAL1, UBN2, HAT1, SERPINF1, CBLN3, RFX3, ORC3, CCDC182, CR2, PIGT, SSBP1, C5orf63, LRRC3C, MROH7, OR4K5, SLC7A11, GLP1R, G3BP1, IRAK1,
DCP1B, FMN1, LUC7L2, NDN, PCBP3, CMTM8, MYO1A, CHFR, SPP1, DNM3, KCNA10, SUV39H2, STMN4, AIDA, TMEM252, SPTSSB, TRIP4, SOX17, RSAD2, KRTDAP, RING1, RAB3IL1, LGALS3BP, FBXO36, KDM4D,
CD74, GCGR, MYL2, KLHDC8A, OR1L8, PHGDH, BRD8, PDGFRA, MAP7D3, TAFA4, PPP4C, TMEM17, CFTR, TGFB3, SFT2D2, IGF2, SLC2A1, BCHE, CYB561D2, MOSPD1, IGFBPL1, TNNI3K, GLRX2, SPR, CD63,
ACRV1, FREY1, NOTCH3, ITIH3, PEA15, DTX1, LEO1, LRIG1, KLRB1, KRABD3, CD81, MMP9, SEMA4G, CACHD1, PTGER1, ZNF778, ARHGEF28, NFYC, P3H4, HNRNPH1, EPYC, SLC29A4, PDGFRB, SLC2A4, IL5
